PMC8569715-mmc2.docx-0-FGFR2 FGFR2
Homo sapiens, Enrichr library Rummagene kinases

Study: PMC8569715
Set type: gene sets mined from supplementary tables of open-access papers
Resource: https://rummagene.com/

Genes (22):
- FGFR3 (fibroblast growth factor receptor 3)
- FH (fumarate hydratase)
- FLCN (folliculin)
- FLT3 (fms related receptor tyrosine kinase 3)
- FUBP1 (far upstream element binding protein 1)
- GATA1 (GATA binding protein 1)
- GATA2 (GATA binding protein 2)
- GATA3 (GATA binding protein 3)
- GNA11 (G protein subunit alpha 11)
- GNAQ (G protein subunit alpha q)
- GNAS (GNAS complex locus)
- GPC3 (glypican 3)
- GRIN2A (glutamate ionotropic receptor NMDA type subunit 2A)
- H3-3A (H3.3 histone A)
- H3-5 (H3.5 histone)
- H3C13 (H3 clustered histone 13)
- H3C14 (H3 clustered histone 14)
- H3C15 (H3 clustered histone 15)
- HNF1A (HNF1 homeobox A)
- HRAS (HRas proto-oncogene, GTPase)
- HSPH1 (heat shock protein family H (Hsp110) member 1)
- IDH1 (isocitrate dehydrogenase (NADP(+)) 1)
